Gene list: BTBD8
Species: Homo sapiens
Database: Harmonizome dataset Pathway Commons Protein-Protein Interactions
Description: BTB (POZ) domain containing 8.  (NCBI Entrez Gene Database, 284697)
Link: http://www.ncbi.nlm.nih.gov/gene/284697
Set type: interacting protein
Association: protein-protein associations from low-throughput or high-throughput protein-protein interaction data
Measurement: association by data aggregation

Genes (15):
- WIPI2 (WD repeat domain, phosphoinositide interacting 2)
- GCN1 (GCN1 activator of EIF2AK4)
- STIP1 (stress induced phosphoprotein 1)
- VTN (vitronectin)
- RB1CC1 (RB1 inducible coiled-coil 1)
- FAF2 (Fas associated factor family member 2)
- SDF4 (stromal cell derived factor 4)
- EIF3I (eukaryotic translation initiation factor 3 subunit I)
- NUDC (nuclear distribution C, dynein complex regulator)
- DNAJB1 (DnaJ heat shock protein family (Hsp40) member B1)
- FLNC (filamin C)
- HSPBP1 (HSPA (Hsp70) binding protein 1)
- PFKP (phosphofructokinase, platelet)
- ULK2 (unc-51 like autophagy activating kinase 2)
- CUL3 (cullin 3)
